LINC00507+ DSG3+ Layer 2-3 Glutamatergic Neuron CL0000679
Homo sapiens, Enrichr library Azimuth Cell Types 2021

Set type: marker genes of a cell type
Resource: https://azimuth.hubmapconsortium.org/

Genes (10):
- ADCYAP1 (adenylate cyclase activating polypeptide 1)
- BDNF (brain derived neurotrophic factor)
- BMPR1B (bone morphogenetic protein receptor type 1B)
- CBLN2 (cerebellin 2 precursor)
- DLGAP1 (DLG associated protein 1)
- DSG3 (desmoglein 3)
- LINC00507 (long independently transcribed non-coding RNA 507)
- NOX4 (NADPH oxidase 4)
- SERPINE2 (serpin family E member 2)
- SV2C (synaptic vesicle glycoprotein 2C)
